GDP biosynthetic process
Mus musculus, Gene Ontology annotations

The chemical reactions and pathways resulting in the formation of GDP, guanosine 5'-diphosphate.

Identifier: GO:0046711
Synonyms: GDP anabolism; GDP biosynthesis; GDP formation; GDP synthesis
Parent terms: is a purine ribonucleotide biosynthetic process; is a purine ribonucleoside diphosphate biosynthetic process; is a GDP metabolic process
Aspect: biological process
Evidence codes: IBA biological aspect of ancestor; ISO sequence orthology

Genes annotated directly (1):
- Guk1 (guanylate kinase 1): involved in, IBA; ISO
